establishment or maintenance of actin cytoskeleton polarity
Gallus gallus, Gene Ontology annotations

Any cellular process that results in the specification, formation or maintenance of polarized actin-based cytoskeletal structures.

Identifier: GO:0030950
Parent terms: is a actin cytoskeleton organization; is a establishment or maintenance of cytoskeleton polarity
Aspect: biological process
Evidence codes: IEA electronic annotation

Genes annotated directly (1):
- AQP1 (aquaporin 1): involved in, IEA
